# positive regulation of L-arginine import across plasma membrane

Organism: Rattus norvegicus
Source: Gene Ontology annotations
Aspect: biological process
Evidence codes: IDA direct assay

Any process that activates or increases the frequency, rate or extent of L-arginine import across plasma membrane.

Genes annotated directly (1):
- Agt (angiotensinogen): involved in, IDA PMID:7499219

Identifier: GO:1905589
Synonyms: activation of L-arginine uptake; positive regulation of L-arginine import into cell; positive regulation of L-arginine uptake; up regulation of L-arginine import; up regulation of L-arginine uptake; up-regulation of L-arginine import
Parent terms: is a positive regulation of organic acid transport; is a positive regulation of transmembrane transport; is a positive regulation of amino acid transport; is a regulation of L-arginine import across plasma membrane
Regulates: positively regulates L-arginine import across plasma membrane
